CDK16 (Homo sapiens): relations recorded in MSigDB transcription factor motif sets

CDK16 has its expression controlled by AHR; CEBPA; ESRRA; GTF3A; HNF4A; HOXA5; MAX; MAZ; MYC; NR2F2; NRF1; PAX4; PITX2; PPARA; SF1; SP1; SP3; TFAP4; VDR.